GO term: proline transport
Species: Macaca mulatta
Database: Gene Ontology annotations
Description: The directed movement of proline, pyrrolidine-2-carboxylic acid, into, out of or within a cell, or between cells, by means of some agent such as a transporter or pore.
Identifier: GO:0015824
Parent terms: is a neutral amino acid transport; is a L-amino acid transport
Child terms with annotated genes: L-proline transmembrane transport (1)
Aspect: biological process
Evidence codes: IBA biological aspect of ancestor; IEA electronic annotation

Genes annotated directly (2):
- SLC6A17 (solute carrier family 6 member 17): involved in, IBA
- SLC6A7 (solute carrier family 6 member 7): involved in, IBA; IEA

Genes annotated directly: involved in, IEA (7):
SLC36A4, SLC7A5, SLC3A2, SLC6A20, SLC1A4, SLC6A15, SLC38A2
